# IBTK

Organism: Homo sapiens
Source: miEAA, NPInter mature

microRNAs (56):
- hsa-miR-1184
- hsa-miR-1205
- hsa-miR-1279
- hsa-miR-128-3p
- hsa-miR-130a-3p
- hsa-miR-130b-3p
- hsa-miR-1323
- hsa-miR-137-3p
- hsa-miR-138-2-3p
- hsa-miR-143-3p
- hsa-miR-16-1-3p
- hsa-miR-17-3p
- hsa-miR-185-3p
- hsa-miR-186-3p
- hsa-miR-192-3p
- hsa-miR-2116-3p
- hsa-miR-215-5p
- hsa-miR-216a-3p
- hsa-miR-216b-5p
- hsa-miR-217-5p
- hsa-miR-221-3p
- hsa-miR-25-3p
- hsa-miR-301a-3p
- hsa-miR-301b-3p
- hsa-miR-3133
- hsa-miR-3140-3p
- hsa-miR-3145-3p
- hsa-miR-3163
- hsa-miR-32-3p
- hsa-miR-363-3p
- hsa-miR-3666
- hsa-miR-367-3p
- hsa-miR-379-3p
- hsa-miR-380-3p
- hsa-miR-411-3p
- hsa-miR-4263
- hsa-miR-4288
- hsa-miR-4295
- hsa-miR-454-3p
- hsa-miR-494-3p
- hsa-miR-495-3p
- hsa-miR-499a-3p
- hsa-miR-507
- hsa-miR-509-3-5p
- hsa-miR-509-3p
- hsa-miR-520d-3p
- hsa-miR-524-3p
- hsa-miR-545-3p
- hsa-miR-557
- hsa-miR-622
- hsa-miR-632
- hsa-miR-639
- hsa-miR-654-3p
- hsa-miR-656-3p
- hsa-miR-92a-1-5p
- hsa-miR-92b-3p
